Organism: Candida albicans SC5314
Source: Gene Ontology annotations
Aspect: biological process
Evidence codes: IEA electronic annotation; IMP mutant phenotype

Genes annotated directly (2):
- FRK1: acts upstream of or within, IMP PMID:36879823
- SKY1: acts upstream of or within, IEA

Further genes annotated to more specific terms (21):
- SGO1 (Sgo1p)
- IPL1 (aurora kinase)
- BUB1 (protein kinase)
- CDC23 (anaphase promoting complex subunit)
- CAALFM_CR10610CA (anaphase promoting complex subunit 11)
- BUB3 (Bub3p)
- CAALFM_C405220CA (anaphase promoting complex subunit 5)
- CAALFM_C112660WA (coiled-coil domain-containing protein)
- UBC4 (E2 ubiquitin-conjugating protein)
- SDS22 (type 1 protein phosphatase-activating protein)
- CAALFM_C600260WA (ubiquitin-conjugating protein)
- MPS1 (serine/threonine/tyrosine protein kinase)
- BUB2 (Bub2p)
- CAALFM_C604120CA (uncharacterized protein)
- GLE2 (RNA export factor)
- CDC5 (polo kinase)
- CAALFM_C405340WA (anaphase promoting complex subunit)
- CDC28 (cyclin-dependent serine/threonine-protein kinase)
- GLC7 (type 1 serine/threonine-protein phosphatase catalytic subunit)
- MAD2 (spindle checkpoint protein)
- RTS1 (protein phosphatase 2A regulatory subunit)

GO term: regulation of mitotic nuclear division
Any process that modulates the frequency, rate or extent of mitosis.
Identifier: GO:0007088
Synonyms: regulation of mitosis
Parent terms: is a regulation of mitotic cell cycle; is a regulation of cell cycle process; is a regulation of nuclear division
Regulates: regulates mitotic nuclear division
Child terms with annotated genes: negative regulation of mitotic nuclear division (11); positive regulation of mitotic nuclear division (11); regulation of mitotic cell cycle spindle assembly checkpoint (4)
